Organism: Homo sapiens
Source: Harmonizome dataset GO Biological Process Annotations 2023
Set type: biological process
Association: gene-biological process associations from curated gene annotations
Measurement: association by literature curation

Genes (71):
AAK1, AKT1, ARRB1, ARRDC1, BEND6, BMP2K, CCN3, CCNC, CD46, CDK3, CHAC1, DLK1, DLK2, DLL1, DLL4, DTX1, EGFL7, ENHO, EPN2, FBXW7, GALNT11, GATA2, HEY1, HIF1AN, IL6ST,
ITGB1BP1, JAG1, JAG2, LFNG, LLGL1, LLGL2, LOC100996717, LOC100996763, MAGEA1, MESP1, METTL3, MFNG, MMP14, NEURL1, NIBAN2, NOD2, NOS3, NOTCH2NLA, NRARP, PDCD10, POFUT1, POGLUT1, PRAG1, PRKCI, RFNG,
RITA1, RMP64, SRC, SREBF2, STAT3, SYNJ2BP, TCIM, TGFB2, TM2D3, TP63, TSPAN14, TSPAN15, TSPAN5, TSPEAR, WNT1, WWP2, YAP1, YJEFN3, YTHDF2, ZBTB7A, ZMIZ1

Set: regulation of Notch signaling pathway
Any process that modulates the frequency, rate or extent of the Notch signaling pathway. (Gene Ontology, GO_0008593)
Link: http://amigo.geneontology.org/amigo/term/GO_0008593
